Gene list: Polysyndactyly type 4
Species: Homo sapiens
Database: Enrichr library Rare Diseases GeneRIF Gene Lists
Set type: genes associated with a disease
Resource: https://www.ncbi.nlm.nih.gov/gene/about-generif

Genes (19):
- BHLHA9 (basic helix-loop-helix family member a9)
- CBL (Cbl proto-oncogene)
- DKK1 (dickkopf Wnt signaling pathway inhibitor 1)
- FGFR1 (fibroblast growth factor receptor 1)
- FGFR2 (fibroblast growth factor receptor 2)
- FGFR3 (fibroblast growth factor receptor 3)
- GJA1 (gap junction protein alpha 1)
- GLI3 (GLI family zinc finger 3)
- HOXD13 (homeobox D13)
- IFT38 (intraflagellar transport 38)
- KCNJ2 (potassium inwardly rectifying channel subfamily J member 2)
- KRT74 (keratin 74)
- LRP4 (LDL receptor related protein 4)
- PAX3 (paired box 3)
- SHH (sonic hedgehog signaling molecule)
- SOST (sclerostin)
- SOX9 (SRY-box transcription factor 9)
- SPD3 (Synpolydactyly 3)
- TWIST1 (twist family bHLH transcription factor 1)
